Organism: Homo sapiens
Source: Probes & Drugs

Targets (4):
- FTL (ferritin light chain): biochemical pActivity 5.1
- KMT2A (lysine methyltransferase 2A): biochemical pActivity 4.6
- MEN1 (menin 1): biochemical pActivity 4.6
- RORC (RAR related orphan receptor C): biochemical pActivity 5.3

Compound: NSC632839
